Organism: Mus musculus
Source: miEAA, GO Annotations indirect mature

microRNAs (66):
mmu-miR-1195 mmu-miR-1199-5p mmu-miR-127-3p mmu-miR-129-1-3p mmu-miR-129-2-3p mmu-miR-129-5p mmu-miR-138-5p mmu-miR-139-5p mmu-miR-143-5p mmu-miR-15a-5p mmu-miR-1896 mmu-miR-1936 mmu-miR-24-3p mmu-miR-26a-5p mmu-miR-290a-5p mmu-miR-292a-5p mmu-miR-297b-3p mmu-miR-298-5p mmu-miR-3064-5p mmu-miR-3082-5p mmu-miR-3085-3p mmu-miR-3089-5p mmu-miR-3097-3p mmu-miR-30e-5p mmu-miR-3100-3p
mmu-miR-3106-5p mmu-miR-329-3p mmu-miR-335-3p mmu-miR-342-3p mmu-miR-344d-3p mmu-miR-344e-3p mmu-miR-3473c mmu-miR-3473d mmu-miR-362-3p mmu-miR-363-5p mmu-miR-377-3p mmu-miR-410-3p mmu-miR-425-5p mmu-miR-451a mmu-miR-466a-3p mmu-miR-466d-3p mmu-miR-466e-3p mmu-miR-466f-3p mmu-miR-466f-5p mmu-miR-466g mmu-miR-466l-3p mmu-miR-466m-3p mmu-miR-466o-3p mmu-miR-466q mmu-miR-467f
mmu-miR-467g mmu-miR-5101 mmu-miR-5119 mmu-miR-5135 mmu-miR-542-3p mmu-miR-546 mmu-miR-669b-5p mmu-miR-669c-3p mmu-miR-672-3p mmu-miR-674-5p mmu-miR-704 mmu-miR-706 mmu-miR-709 mmu-miR-717 mmu-miR-883a-3p mmu-miR-883b-3p

microRNA set: mitotic spindle assembly checkpoint signaling (GO:0007094)
